microRNA set: RP5-894D12.3
Species: Homo sapiens
Database: miEAA, NPInter mature

microRNAs (1):
hsa-miR-106a-3p
